ITGB1BP1 (Homo sapiens): relations recorded in curated interaction databases

ITGB1BP1 interacts with APP (BioGRID) [PMID 21832049]; ATXN1 (IntAct) [PMID 32814053]; AURKA (BioGRID) [PMID 32989298]; CAMK2A (HPRD) [PMID 9813144]; CCDC33 (BioGRID) [PMID 32296183]; CCM2 (IntAct/BioGRID) [PMID 28514442, 33961781]; DLD (IntAct/BioGRID) [PMID 32296183]; EEF1A1 (IntAct/BioGRID) [PMID 21900206]; FAF1 (IntAct/BioGRID) [PMID 21900206]; FIGNL1 (IntAct/BioGRID) [PMID 25416956]; GSDME (IntAct/BioGRID) [PMID 23414517]; HNRNPH1 (BioGRID) [PMID 26760575]; ITGB1 (IntAct/BioGRID/HPRD) [PMID 9281591, 11741908, 11919189, 28049720]; KRIT1 (BIND/IntAct/BioGRID/HPRD) [PMID 11741838, 11854171, 25814554, 25910212, 28514442, 33961781]; LRP1 (BioGRID/HPRD) [PMID 10827173]; LRP2 (BioGRID/HPRD) [PMID 10827173]; LRP8 (BioGRID) [PMID 10827173]; NME2 (BIND/IntAct) [PMID 11919189]; PGRMC1 (BioGRID) [PMID 25814554]; RAC1 (BioGRID) [PMID 31871319]; RHOD (BioGRID) [PMID 31871319]; RHOH (IntAct/BioGRID) [PMID 32296183]; S100A9 (IntAct) [PMID 28152021]; SLC35F5 (IntAct/BioGRID) [PMID 23414517]; SMO (IntAct/BioGRID) [PMID 28298427].
ITGB1BP1 interacts with SMURF1 (BioGRID) [PMID 28049720]; SMURF2 (BioGRID) [PMID 28049720]; SNCA (IntAct) [PMID 32814053]; SNIP1 (BioGRID) [PMID 35945219]; SOD1 (IntAct) [PMID 32814053]; TANK (BioGRID) [PMID 8710854]; TLNRD1 (BioGRID) [PMID 33961781]; TRIM25 (BioGRID) [PMID 29117863]; UTRN (IntAct/BioGRID) [PMID 23414517]; XPO1 (BioGRID) [PMID 26673895].
ITGB1BP1 is in a complex with CCM2 (CORUM) [PMID 16037064]; KRIT1 (IntAct/CORUM) [PMID 14681455, 16037064, 17916086, 23317506]; RAP1A (CORUM) [PMID 17916086].